microRNA set: glycoprotein metabolic process (GO:0009100)
Species: Homo sapiens
Database: miEAA, GO Annotations indirect mature

microRNAs (115):
hsa-miR-100-3p, hsa-miR-1224-3p, hsa-miR-129-5p, hsa-miR-136-3p, hsa-miR-1538, hsa-miR-17-5p, hsa-miR-181c-3p, hsa-miR-21-5p, hsa-miR-219b-3p, hsa-miR-2276-5p, hsa-miR-2355-5p, hsa-miR-27a-3p, hsa-miR-27b-3p, hsa-miR-27b-5p, hsa-miR-296-5p, hsa-miR-302f, hsa-miR-30a-5p, hsa-miR-30c-5p, hsa-miR-3121-3p, hsa-miR-3123, hsa-miR-3147, hsa-miR-3176, hsa-miR-3187-3p, hsa-miR-3190-5p, hsa-miR-335-5p,
hsa-miR-361-5p, hsa-miR-3617-3p, hsa-miR-3652, hsa-miR-3672, hsa-miR-3679-3p, hsa-miR-3680-3p, hsa-miR-374a-3p, hsa-miR-375-3p, hsa-miR-3922-3p, hsa-miR-3925-5p, hsa-miR-4257, hsa-miR-4273, hsa-miR-4286, hsa-miR-4310, hsa-miR-4425, hsa-miR-4430, hsa-miR-4435, hsa-miR-4469, hsa-miR-4487, hsa-miR-4503, hsa-miR-4505, hsa-miR-450b-5p, hsa-miR-4524a-3p, hsa-miR-4529-5p, hsa-miR-454-3p,
hsa-miR-4668-3p, hsa-miR-4677-5p, hsa-miR-4701-5p, hsa-miR-4709-3p, hsa-miR-4732-5p, hsa-miR-4745-3p, hsa-miR-4778-3p, hsa-miR-4795-3p, hsa-miR-491-3p, hsa-miR-5009-3p, hsa-miR-500a-5p, hsa-miR-501-5p, hsa-miR-507, hsa-miR-515-5p, hsa-miR-519d-5p, hsa-miR-519e-5p, hsa-miR-520g-3p, hsa-miR-520h, hsa-miR-548a-3p, hsa-miR-548ar-3p, hsa-miR-548az-3p, hsa-miR-548az-5p, hsa-miR-548c-3p, hsa-miR-548e-3p, hsa-miR-548f-3p,
hsa-miR-548n, hsa-miR-548p, hsa-miR-548s, hsa-miR-548t-5p, hsa-miR-552-5p, hsa-miR-557, hsa-miR-5582-3p, hsa-miR-5584-5p, hsa-miR-561-3p, hsa-miR-5695, hsa-miR-5701, hsa-miR-5787, hsa-miR-584-5p, hsa-miR-587, hsa-miR-588, hsa-miR-590-5p, hsa-miR-627-5p, hsa-miR-642a-5p, hsa-miR-647, hsa-miR-6511a-3p, hsa-miR-6511b-3p, hsa-miR-6724-5p, hsa-miR-6739-3p, hsa-miR-6740-3p, hsa-miR-6749-3p,
hsa-miR-6773-5p, hsa-miR-6782-3p, hsa-miR-6832-5p, hsa-miR-6838-3p, hsa-miR-6842-3p, hsa-miR-6847-5p, hsa-miR-6864-3p, hsa-miR-6873-5p, hsa-miR-6892-3p, hsa-miR-7156-5p, hsa-miR-7157-5p, hsa-miR-8081, hsa-miR-937-5p, hsa-miR-942-5p, hsa-miR-98-5p
